Organism: Homo sapiens
Source: HGNC gene groups

Members (5):
BAIAP2, BAIAP2L1, BAIAP2L2, MTSS1, MTSS2

Gene group: I-BAR domain containing
I-BAR modules preferentially bind to membrane surfaces of a negative curvature. I-BARs are also capable of deforming membranes and inducing plasma membrane protrusions References: PMID:27693783, PMID:26854580, PMID:26469246.
Identifier: HGNC group 1287
Parent terms: subgroup of AH/BAR superfamily
